# response to hepatocyte growth factor

Organism: Homo sapiens
Source: Gene Ontology annotations
Aspect: biological process
Evidence codes: IEA electronic annotation

Any process that results in a change in state or activity of a cell or an organism (in terms of movement, secretion, enzyme production, gene expression, etc.) as a result of a hepatocyte growth factor stimulus.

Genes annotated directly (1):
- CRK (CRK proto-oncogene, adaptor protein): involved in, IEA

Further genes annotated to more specific terms (11):
- APPL1 (adaptor protein, phosphotyrosine interacting with PH domain and leucine zipper 1)
- APPL2 (adaptor protein, phosphotyrosine interacting with PH domain and leucine zipper 2)
- BCAR1 (BCAR1 scaffold protein, Cas family member)
- CASR (calcium sensing receptor)
- CRIPTO (cripto, EGF-CFC family member)
- GCLC (glutamate-cysteine ligase catalytic subunit)
- GCLM (glutamate-cysteine ligase modifier subunit)
- HGF (hepatocyte growth factor)
- LGMN (legumain)
- NRP1 (neuropilin 1)
- VIL1 (villin 1)

Identifier: GO:0035728
Synonyms: response to hepatocyte growth factor stimulus; response to HGF stimulus
Parent terms: is a response to growth factor
Child terms with annotated genes: cellular response to hepatocyte growth factor stimulus (11)
